# stage, colon cancer

Organism: Homo sapiens
Source: DisGeNET, all sources
Class: Neoplastic Process

Score below 0.1, mostly text-mined (18):
CCND1 CEACAM5 COL1A2 DKC1 EGFR MMP1 NME1 SELE SLC2A1 GCNT3 FUT9 CKLF MS4A12 FMN2 ACD RBP7 MIR125A MIR4435-2HG

UMLS: C0280252
